Cornelia de Lange syndrome 5
Xenopus laevis, Alliance of Genome Resources disease annotations

A Cornelia de Lange syndrome that has material basis in by mutation in the HDAC8 gene on chromosome Xq13.

Identifier: DOID:0080509
Synonyms: CDLS5; HDAC8-RELATED CONDITION
Parent terms: is a X-linked dominant disease; is a Cornelia de Lange syndrome
Evidence codes: IEA electronic annotation

Associated genes (1):
- hdac8.L (histone deacetylase 8 L homeolog): implicated via orthology, IEA based on HDAC8 (Hsa)
